Organism: Homo sapiens
Source: Harmonizome dataset Reactome Pathways 2024
Set type: pathway
Association: protein-pathway associations from curated pathways
Measurement: association by literature curation

Genes (98):
- TIAM2 (TIAM Rac1 associated GEF 2)
- ECT2 (epithelial cell transforming 2)
- ARHGDIA (Rho GDP dissociation inhibitor alpha)
- ARHGEF15 (Rho guanine nucleotide exchange factor 15)
- ARHGEF3 (Rho guanine nucleotide exchange factor 3)
- NFKB1 (nuclear factor kappa B subunit 1)
- ARHGEF35 (Rho guanine nucleotide exchange factor 35)
- PSEN1 (presenilin 1)
- ARHGEF1 (Rho guanine nucleotide exchange factor 1)
- PREX1 (phosphatidylinositol-3,4,5-trisphosphate dependent Rac exchange factor 1)
- HDAC1 (histone deacetylase 1)
- ARHGEF38 (Rho guanine nucleotide exchange factor 38)
- RAC1 (Rac family small GTPase 1)
- ITGB3BP (integrin subunit beta 3 binding protein)
- ARHGEF39 (Rho guanine nucleotide exchange factor 39)
- RTN4R (reticulon 4 receptor)
- SQSTM1 (sequestosome 1)
- TRAF6 (TNF receptor associated factor 6)
- ABR (ABR activator of RhoGEF and GTPase)
- FGD2 (FYVE, RhoGEF and PH domain containing 2)
- NET1 (neuroepithelial cell transforming 1)
- ARHGEF6 (Rac/Cdc42 guanine nucleotide exchange factor 6)
- VAV1 (vav guanine nucleotide exchange factor 1)
- ITSN1 (intersectin 1)
- ARHGEF19 (Rho guanine nucleotide exchange factor 19)
- RASGRF2 (Ras protein specific guanine nucleotide releasing factor 2)
- PRDM4 (PR/SET domain 4)
- SORCS3 (sortilin related VPS10 domain containing receptor 3)
- AKAP13 (A-kinase anchoring protein 13)
- ARHGEF33 (Rho guanine nucleotide exchange factor 33)
- CASP3 (caspase 3)
- SMPD2 (sphingomyelin phosphodiesterase 2)
- FGD1 (FYVE, RhoGEF and PH domain containing 1)
- MCF2L (MCF.2 cell line derived transforming sequence like)
- RHOA (ras homolog family member A)
- VAV2 (vav guanine nucleotide exchange factor 2)
- NCSTN (nicastrin)
- RIPK2 (receptor interacting serine/threonine kinase 2)
- ARHGEF7 (Rho guanine nucleotide exchange factor 7)
- UBB (ubiquitin B)
- YWHAE (tyrosine 3-monooxygenase/tryptophan 5-monooxygenase activation protein epsilon)
- VAV3 (vav guanine nucleotide exchange factor 3)
- TIAM1 (TIAM Rac1 associated GEF 1)
- ARHGEF10L (Rho guanine nucleotide exchange factor 10 like)
- RELA (RELA proto-oncogene, NF-kB subunit)
- ARHGEF37 (Rho guanine nucleotide exchange factor 37)
- ARHGEF2 (Rho/Rac guanine nucleotide exchange factor 2)
- ARHGEF26 (Rho guanine nucleotide exchange factor 26)
- MCF2 (MCF.2 cell line derived transforming sequence)
- APH1A (aph-1A gamma-secretase subunit)
- ARHGEF17 (Rho guanine nucleotide exchange factor 17)
- PLEKHG2 (pleckstrin homology and RhoGEF domain containing G2)
- PSENEN (presenilin enhancer, gamma-secretase subunit)
- CASP2 (caspase 2)
- NGF (nerve growth factor)
- SOS2 (SOS Ras/Rho guanine nucleotide exchange factor 2)
- ARHGEF18 (Rho/Rac guanine nucleotide exchange factor 18)
- MYD88 (MYD88 innate immune signal transduction adaptor)
- PRKCI (protein kinase C iota)
- RTN4 (reticulon 4)
- APH1B (aph-1B gamma-secretase subunit)
- ARHGEF10 (Rho guanine nucleotide exchange factor 10)
- ADAM17 (ADAM metallopeptidase domain 17)
- SOS1 (SOS Ras/Rac guanine nucleotide exchange factor 1)
- HDAC2 (histone deacetylase 2)
- BEX3 (brain expressed X-linked 3)
- UBA52 (ubiquitin A-52 residue ribosomal protein fusion product 1)
- ARHGEF5 (Rho guanine nucleotide exchange factor 5)
- MAPK8 (mitogen-activated protein kinase 8)
- PSEN2 (presenilin 2)
- LINGO1 (leucine rich repeat and Ig domain containing 1)
- KALRN (kalirin RhoGEF kinase)
- GNA13 (G protein subunit alpha 13)
- OBSCN (obscurin, cytoskeletal calmodulin and titin-interacting RhoGEF)
- NGFR (nerve growth factor receptor)
- IRAK1 (interleukin 1 receptor associated kinase 1)
- AATF (apoptosis antagonizing transcription factor)
- ARHGEF40 (Rho guanine nucleotide exchange factor 40)
- ARHGEF4 (Rho guanine nucleotide exchange factor 4)
- ARHGEF9 (Cdc42 guanine nucleotide exchange factor 9)
- MAG (myelin associated glycoprotein)
- ARHGEF16 (Rho guanine nucleotide exchange factor 16)
- FGD3 (FYVE, RhoGEF and PH domain containing 3)
- BCL2L11 (BCL2 like 11)
- ARHGEF11 (Rho guanine nucleotide exchange factor 11)
- NFKBIA (NFKB inhibitor alpha)
- UBC (ubiquitin C)
- HDAC3 (histone deacetylase 3)
- MAGED1 (MAGE family member D1)
- PLEKHG5 (pleckstrin homology and RhoGEF domain containing G5)
- IKBKB (inhibitor of nuclear factor kappa B kinase subunit beta)
- NGEF (neuronal guanine nucleotide exchange factor)
- RPS27A (ribosomal protein S27a)
- BAD (BCL2 associated agonist of cell death)
- FGD4 (FYVE, RhoGEF and PH domain containing 4)
- TRIO (trio Rho guanine nucleotide exchange factor)
- ARHGEF12 (Rho guanine nucleotide exchange factor 12)
- OMG (oligodendrocyte myelin glycoprotein)

Gene list: p75 NTR receptor-mediated signalling
Link: https://reactome.org/PathwayBrowser/#/R-HSA-193704
